# glucuronoside transmembrane transporter activity

Organism: Macaca mulatta
Source: Gene Ontology annotations
Aspect: molecular function
Evidence codes: IEA electronic annotation

Enables the transfer of a glucuronosides from one side of a membrane to the other. Glucuronosides are any compound formed by combination of glycosidic linkage of a hydroxy compound (e.g. an alcohol or a saccharide) with the anomeric carbon atom of glucuronate.

Genes annotated directly (1):
- ABCC3 (ATP binding cassette subfamily C member 3): enables, IEA

Identifier: GO:0015164
Synonyms: glucuronide transporter activity
Parent terms: is a carbohydrate derivative transmembrane transporter activity
